Compound: ceftriaxone
Species: Homo sapiens
Database: DSigDB
Evidence: approved drug, PubChem bioassay activity

Targets (5):
- CYP3A4 (cytochrome P450 family 3 subfamily A member 4)
- CYP2C9 (cytochrome P450 family 2 subfamily C member 9)
- CYP2C19 (cytochrome P450 family 2 subfamily C member 19)
- CYP2D6 (cytochrome P450 family 2 subfamily D member 6 (gene/pseudogene))
- CYP1A2 (cytochrome P450 family 1 subfamily A member 2)
